PD228216
Homo sapiens, Probes & Drugs

Targets (4):
- FBXO3 (F-box protein 3): biochemical pActivity 4.75
- FFP: biochemical pActivity 4.25
- LMNA (lamin A/C): biochemical pActivity 7.65
- SMN1 (survival of motor neuron 1, telomeric): biochemical pActivity 5.4
